GO term: ciliary neurotrophic factor receptor activity
Species: Canis lupus familiaris
Database: Gene Ontology annotations
Description: Combining with ciliary neurotrophic factor (CNTF) and transmitting the signal from one side of the membrane to the other to initiate a change in cell activity.
Identifier: GO:0004897
Synonyms: CNTF receptor activity
Parent terms: is a cytokine receptor activity
Child terms with annotated genes: leukemia inhibitory factor receptor activity (1)
Aspect: molecular function
Evidence codes: IBA biological aspect of ancestor; IEA electronic annotation; ISS sequence or structural similarity

Genes annotated directly (3):
- CNTFR (ciliary neurotrophic factor receptor): contributes to, IBA | enables, ISS; IEA
- IL6R (interleukin 6 receptor): contributes to, IEA
- LIFR (LIF receptor subunit alpha): contributes to, IEA
